Organism: Saccharomyces cerevisiae S288C
Source: Saccharomyces Genome Database phenotype annotations (part 2 of 2)

Genes whose perturbation gives this phenotype, continued:
- PMS1: null, systematic mutation set PMID:19054128
- POG1: null, systematic mutation set PMID:19054128
- PPE1: null, systematic mutation set PMID:19054128
- PPZ1 (salt homeostasis regulator): overexpression, systematic mutation set, exacerbates toxicity PMID:27693355
- PRM2: overexpression, systematic mutation set, exacerbates toxicity PMID:27693355
- PRO2: null, systematic mutation set PMID:19054128
- PRS3: null, classical genetics, sensitive at low but not high density PMID:15020461
- PRY2: null, systematic mutation set PMID:19054128
- PSY2: null, systematic mutation set PMID:19054128
- PUF3: null, systematic mutation set PMID:19054128
- PUF6: null, systematic mutation set PMID:19054128
- PUS1: null, systematic mutation set PMID:19054128
- PUS7: null, systematic mutation set PMID:19054128
- PUT2 (1-pyrroline-5-carboxylate dehydrogenase): null, systematic mutation set PMID:19054128
- PXP3: null, systematic mutation set PMID:19054128
- RAM1 (protein farnesyltransferase): null, homozygous diploid, systematic mutation set, moderate growth defect PMID:16729036
- RBK1: null, systematic mutation set PMID:19054128
- RCI37: null, systematic mutation set PMID:19054128
- RCK2 (serine/threonine protein kinase RCK2): null, systematic mutation set PMID:19054128
- RFC4 (replication factor C subunit 4): overexpression, systematic mutation set, exacerbates toxicity PMID:27693355
- RGD3: null, systematic mutation set PMID:19054128
- RHO5: null, systematic mutation set PMID:19054128
- RIM13: null, systematic mutation set PMID:19054128
- RIM20: null, systematic mutation set PMID:19054128
- RIM21 (Rim21p): null, systematic mutation set PMID:19054128
- RIM8: null, systematic mutation set PMID:19054128
- RIM9: null, systematic mutation set PMID:19054128
- RMR1: null, systematic mutation set PMID:19054128
- ROF1: overexpression, systematic mutation set, exacerbates toxicity PMID:27693355
- RPA34: null, systematic mutation set PMID:19054128
- RPH1: overexpression, systematic mutation set, exacerbates toxicity PMID:27693355; unspecified, classical genetics, significantly increased doubling time relative to wt cells during chronic salt stress in 0.8 M NaCl PMID:40930238; unspecified, classical genetics, significantly increased doubling time relative to wt cells during chronic salt stress PMID:40930238; 1 more
- RPL15B: overexpression, systematic mutation set, exacerbates toxicity PMID:27693355
- RPL26B: null, systematic mutation set PMID:19054128
- RPL29: null, systematic mutation set PMID:19054128
- RPL34B: null, systematic mutation set PMID:19054128
- RPL41B: null, systematic mutation set PMID:19054128
- RPL7B: null, systematic mutation set PMID:19054128
- RPL8A: null, systematic mutation set PMID:19054128
- RPL9B (60S ribosomal protein uL6 RPL9B): null, systematic mutation set PMID:19054128
- RPO41 (DNA-directed RNA polymerase): null, classical genetics PMID:19720830
- RPS25A: null, systematic mutation set PMID:19054128
- RPS8B: overexpression, systematic mutation set, exacerbates toxicity PMID:27693355
- RRI2: overexpression, systematic mutation set, exacerbates toxicity PMID:27693355
- RRM3: null, systematic mutation set PMID:19054128
- RRT12: null, systematic mutation set PMID:19054128
- RSC1: null, homozygous diploid, systematic mutation set, moderate growth defect PMID:16729036; null, systematic mutation set PMID:19054128
- RSC30: null, classical genetics, slow growth in the presence of high salt PMID:11336698
- RSF1: overexpression, systematic mutation set, exacerbates toxicity PMID:27693355
- RTG2: null, classical genetics PMID:34576788
- RTG3: null, systematic mutation set PMID:19054128; null, classical genetics PMID:34576788
- RTS1: null, systematic mutation set PMID:19054128
- RTT106: null, systematic mutation set PMID:19054128
- RVS161 (amphiphysin-like protein RVS161): null, homozygous diploid, systematic mutation set, strong growth defect PMID:16729036; null, systematic mutation set PMID:19054128; null, systematic mutation set PMID:19638689
- RVS167 (amphiphysin): null, homozygous diploid, systematic mutation set, strong growth defect PMID:16729036; null, systematic mutation set PMID:19638689
- SAC1: null, homozygous diploid, systematic mutation set, moderate growth defect PMID:16729036
- SAM37: overexpression, systematic mutation set, exacerbates toxicity PMID:27693355
- SAT4: null, systematic mutation set PMID:19054128
- SBP1: null, systematic mutation set PMID:19054128
- SCO1: null, systematic mutation set PMID:19638689
- SCS7 (fatty acid alpha-hydroxylase): null, systematic mutation set PMID:19054128
- SDH1: null, classical genetics, addition of 5 mM glutathione partially rescues the phenotype PMID:19720830
- SDO1: null, classical genetics, sensitivity to high salt stress is not reversed by treatment with iron chelator BPS PMID:32944219
- SED5: overexpression, systematic mutation set, exacerbates toxicity PMID:27693355
- SEG1 (Seg1p): overexpression, systematic mutation set, exacerbates toxicity PMID:27693355
- SER2: null, homozygous diploid, systematic mutation set, moderate growth defect PMID:16729036
- SHE3: null, systematic mutation set PMID:19054128
- SHU2: null, systematic mutation set PMID:19054128
- SIF2: null, homozygous diploid, systematic mutation set, moderate growth defect PMID:16729036; null, systematic mutation set PMID:19054128
- SIR1: null, systematic mutation set PMID:19054128
- SIS2: null, systematic mutation set PMID:19054128
- SIT4: null, systematic mutation set PMID:19638689
- SKI6: overexpression, systematic mutation set, exacerbates toxicity PMID:27693355
- SKM1 (putative serine/threonine protein kinase SKM1): null, systematic mutation set PMID:19054128
- SKN7: overexpression, systematic mutation set, exacerbates toxicity PMID:27693355
- SKO1: overexpression, classical genetics, decreased resistance to salt stress resulting from decreased transcriptional derepression mediated b PMID:11230135
- SKP2: overexpression, systematic mutation set, exacerbates toxicity PMID:27693355
- SKS1: null, systematic mutation set PMID:19054128
- SLA1: null, homozygous diploid, systematic mutation set, strong growth defect PMID:16729036; null, systematic mutation set PMID:19638689
- SLG1: null, homozygous diploid, systematic mutation set, moderate growth defect PMID:16729036
- SLK19: null, systematic mutation set PMID:19054128
- SLN1: activation, classical genetics, rich medium (YPD) PMID:9148959
- SLT2: conditional, classical genetics, permissive temperature, sensitive at both low and high density PMID:15020461; null, systematic mutation set PMID:19054128
- SMP1: null, classical genetics PMID:12482976
- SMT1: null, systematic mutation set PMID:19054128
- SND2: null, systematic mutation set PMID:19054128
- SNF1: null, systematic mutation set PMID:19638689; null, classical genetics, addition of 5 mM glutathione partially rescues the phenotype PMID:19720830
- SNF2: null, homozygous diploid, systematic mutation set, moderate growth defect PMID:16729036
- SNF5: null, classical genetics, YPD plate | standard (30°C) PMID:32284172
- SNF7 (ESCRT-III subunit protein SNF7): null, homozygous diploid, systematic mutation set, strong growth defect PMID:16729036; null, systematic mutation set PMID:19054128
- SNF8: null, homozygous diploid, systematic mutation set, moderate growth defect PMID:16729036; null, systematic mutation set PMID:19054128
- SNZ2: null, systematic mutation set PMID:19054128
- SOD1: null, systematic mutation set PMID:19638689
- SOK2: null, systematic mutation set PMID:19054128
- SPC110: overexpression, systematic mutation set, exacerbates toxicity PMID:27693355
- SPO11: null, systematic mutation set PMID:19054128
- SPO14: null, systematic mutation set PMID:19054128
- SPO23: overexpression, systematic mutation set, exacerbates toxicity PMID:27693355
- SPO7: null, systematic mutation set PMID:19054128
- SPS19: null, systematic mutation set PMID:19054128
- SPS22: overexpression, systematic mutation set, exacerbates toxicity PMID:27693355
- SQS1: null, systematic mutation set PMID:19054128
- SRL3: overexpression, systematic mutation set, exacerbates toxicity PMID:27693355
- SRN2: null, classical genetics PMID:16361226
- SRO7: null, homozygous diploid, systematic mutation set, strong growth defect PMID:16729036; null, systematic mutation set PMID:19054128
- SRV2: null, systematic mutation set PMID:19638689
- SSK2: null, systematic mutation set PMID:19054128
- SSQ1: null, systematic mutation set PMID:19638689
- STB5: null, classical genetics, pronounced growth defect in the presence of hyperosmotic stress PMID:39082808
- STE11: null, classical genetics PMID:16337230
- STE20: null, systematic mutation set PMID:19054128
- STE50: null, classical genetics PMID:16337230; reduction of function, classical genetics, specifically defective in the hyperosmotic stress response but not the pheromone response PMID:30650049; reduction of function, classical genetics, defective in both the hyperosmotic stress response and the pheromone response PMID:30650049; 1 more
- STO1: null, classical genetics PMID:22072789
- STP2: overexpression, systematic mutation set, exacerbates toxicity PMID:27693355
- STP22: null, systematic mutation set PMID:19054128
- SUR2: null, systematic mutation set PMID:19054128
- SUR7: null, systematic mutation set PMID:19054128
- SUT1: null, systematic mutation set PMID:19054128
- SWF1: null, homozygous diploid, systematic mutation set, strong growth defect PMID:16729036; null, systematic mutation set PMID:19054128; null, systematic mutation set PMID:19638689
- SWH1: null, classical genetics, elevated temperature (37°C) PMID:11238399
- SWI3: null, classical genetics, YPD plate | standard (30°C) PMID:32284172
- SWT21: null, systematic mutation set PMID:19054128
- SYS1: null, systematic mutation set PMID:19054128
- TAZ1: null, systematic mutation set PMID:19054128
- TCP1: conditional, classical genetics, permissive temperature (30°C), supersensitive PMID:9409825
- TDA9: null, systematic mutation set PMID:19054128
- TED1: null, systematic mutation set PMID:19054128; null, systematic mutation set PMID:19638689
- TFC6 (transcription factor TFIIIC subunit TFC6): overexpression, systematic mutation set, exacerbates toxicity PMID:27693355
- THP1: null, classical genetics, similar results with 2.4 M sorbitol PMID:16857590
- THR4: null, classical genetics, sensitive at both low and high density; rescued by 5 mM CaCl2 PMID:15020461; null, systematic mutation set PMID:19054128; null, systematic mutation set PMID:19638689
- TIF4631: overexpression, systematic mutation set, exacerbates toxicity PMID:27693355
- TIM21: null, systematic mutation set PMID:19054128
- TLG2: null, classical genetics PMID:9565594
- TOD6: overexpression, systematic mutation set, exacerbates toxicity PMID:27693355
- TOH1 (Toh1p): null, systematic mutation set PMID:19054128
- TOM5: null, systematic mutation set PMID:19638689
- TOP1: null, systematic mutation set PMID:19054128
- TOS7: null, systematic mutation set PMID:19054128
- TPD3: null, systematic mutation set PMID:19638689
- TPK1: null, systematic mutation set PMID:19054128
- TPK3: overexpression, systematic mutation set, exacerbates toxicity PMID:27693355
- TPO4: overexpression, systematic mutation set, exacerbates toxicity PMID:27693355
- TPS2 (trehalose-phosphatase TPS2): null, systematic mutation set PMID:19054128; null, systematic mutation set PMID:19638689
- TRE1: overexpression, systematic mutation set, exacerbates toxicity PMID:27693355
- TRF5: null, systematic mutation set PMID:19054128
- TRK1: null, systematic mutation set PMID:19638689
- TRM10: null, classical genetics, phenotype was observed in a redilution assay, where cells were grown under hyperosmotic stress to st PMID:24685157; unspecified, classical genetics, phenotype was observed in a redilution assay, where cells were grown under hyperosmotic stress to st PMID:24685157
- TRP1: null, systematic mutation set PMID:19054128
- TRR2: null, systematic mutation set PMID:19054128
- TTI2 (Tti2p): repressible, classical genetics PMID:27172216
- UGA2: null, systematic mutation set PMID:19054128
- UME6: null, homozygous diploid, systematic mutation set, moderate growth defect PMID:16729036
- UNG1: null, systematic mutation set PMID:19054128
- URA5: null, systematic mutation set PMID:19054128
- URC2: overexpression, systematic mutation set, exacerbates toxicity PMID:27693355
- USV1: null, systematic mutation set PMID:19054128
- UTH1: null, systematic mutation set PMID:19054128
- VAC14: null, classical genetics, significant growth defect relative to wt under hyperosomotic stress PMID:31023825
- VAM3: null, systematic mutation set PMID:19054128
- VBA3: null, systematic mutation set PMID:19054128
- VHS1: null, systematic mutation set PMID:19054128
- VHS3: null, systematic mutation set PMID:19054128
- VID22: overexpression, systematic mutation set, exacerbates toxicity PMID:27693355
- VID28: null, systematic mutation set PMID:19054128
- VMA1: null, systematic mutation set PMID:19638689
- VMA11: null, homozygous diploid, systematic mutation set, moderate growth defect PMID:16729036
- VMA16: null, homozygous diploid, systematic mutation set, moderate growth defect PMID:16729036
- VMA21: null, homozygous diploid, systematic mutation set, moderate growth defect PMID:16729036
- VMA8: null, homozygous diploid, systematic mutation set, moderate growth defect PMID:16729036; null, systematic mutation set PMID:19638689
- VMR1: null, systematic mutation set PMID:19054128
- VPS1 (dynamin-like GTPase VPS1): reduction of function, classical genetics PMID:3049619; null, systematic mutation set PMID:19638689
- VPS15: reduction of function, classical genetics PMID:3049619
- VPS16: reduction of function, classical genetics, mutant is also sensitive to 1.0 M KC1 and 2.5 M glycerol PMID:3049619; null, homozygous diploid, systematic mutation set, strong growth defect PMID:16729036; null, systematic mutation set PMID:19638689
- VPS20: null, homozygous diploid, systematic mutation set, moderate growth defect PMID:16729036
- VPS25: null, homozygous diploid, systematic mutation set, moderate growth defect PMID:16729036; null, systematic mutation set PMID:19054128
- VPS28: null, homozygous diploid, systematic mutation set, moderate growth defect PMID:16729036; null, systematic mutation set PMID:19054128
- VPS3 (CORVET complex subunit VPS3): null, systematic mutation set PMID:19638689
- VPS33: reduction of function, classical genetics, mutant is also sensitive to 1.0 M KC1 and 2.5 M glycerol PMID:3049619
- VPS34: null, classical genetics PMID:2247081; reduction of function, classical genetics PMID:3049619
- VPS36 (ESCRT-II subunit protein VPS36): null, systematic mutation set PMID:19054128
- VPS45: null, homozygous diploid, systematic mutation set, strong growth defect PMID:16729036; null, systematic mutation set PMID:19638689
- VPS62: null, systematic mutation set PMID:19054128
- VPS71 (Vps71p): null, systematic mutation set PMID:19054128
- VPS8: null, classical genetics PMID:16361226
- VRP1: null, homozygous diploid, systematic mutation set, strong growth defect PMID:16729036; null, systematic mutation set PMID:19638689
- WHI2: null, classical genetics PMID:12090248; null, classical genetics, sensitive at low but not high density; rescued by 5 mM CaCl2; W303a is sensitive at both low and hig PMID:15020461
- WHI3: null, systematic mutation set PMID:19054128
- WHI4: null, systematic mutation set PMID:19054128
- WSC2: null, systematic mutation set PMID:19054128
- WSC4: null, systematic mutation set PMID:19054128
- XPT1: null, systematic mutation set PMID:19054128
- XRN1: null, classical genetics PMID:16361226
- YAL045C: null, systematic mutation set PMID:19054128
- YAL065C: null, systematic mutation set PMID:19054128
- YAP1802: overexpression, systematic mutation set, exacerbates toxicity PMID:27693355
- YAP3: null, systematic mutation set PMID:19054128
- YBR053C: null, systematic mutation set PMID:19054128
- YBR062C: null, systematic mutation set PMID:19054128
- YBR225W: null, systematic mutation set PMID:19054128
- YBR226C: null, systematic mutation set PMID:19054128
- YBR292C: null, systematic mutation set PMID:19054128
- YCK3: null, systematic mutation set PMID:19638689
- YCR102W-A: null, systematic mutation set PMID:19054128
- YDL023C: null, homozygous diploid, systematic mutation set, moderate growth defect PMID:16729036; null, systematic mutation set PMID:19054128
- YDR029W: overexpression, systematic mutation set, exacerbates toxicity PMID:27693355
- YDR124W: overexpression, systematic mutation set, exacerbates toxicity PMID:27693355
- YGL042C: null, systematic mutation set PMID:19054128
- YGR035C: null, systematic mutation set PMID:19054128
- YGR064W: null, systematic mutation set PMID:19054128
- YGR117C: null, systematic mutation set PMID:19054128
- YGR122W: null, systematic mutation set PMID:19054128
- YGR237C (uncharacterized protein): null, systematic mutation set PMID:19054128
- YGR259C: null, systematic mutation set PMID:19054128
- YHI9: null, systematic mutation set PMID:19054128
- YHR022C (uncharacterized protein): null, systematic mutation set PMID:19054128
- YHR033W: null, systematic mutation set PMID:19054128
- YHR049C-A: null, systematic mutation set PMID:19054128
- YHR125W: null, systematic mutation set PMID:19054128
- YIH1: null, systematic mutation set PMID:19054128
- YIL165C: null, systematic mutation set PMID:19054128
- YJL150W: null, systematic mutation set PMID:19054128
- YJL163C: null, systematic mutation set PMID:19054128
- YJL175W: null, systematic mutation set PMID:19054128
- YJL182C: null, systematic mutation set PMID:19054128
- YJL213W: null, systematic mutation set PMID:19054128
- YJR128W: null, systematic mutation set PMID:19054128
- YKL030W: null, systematic mutation set PMID:19054128
- YKL053W: null, systematic mutation set PMID:19054128
- YKL202W: null, systematic mutation set PMID:19054128
- YKL222C: null, systematic mutation set PMID:19054128
- YKR005C: null, systematic mutation set PMID:19054128
- YKR041W: null, systematic mutation set PMID:19638689
- YKR073C: null, systematic mutation set PMID:19054128
- YLL020C: null, systematic mutation set PMID:19054128
- YMD8: null, systematic mutation set PMID:19054128
- YML009W-B: null, systematic mutation set PMID:19054128
- YMR135W-A: null, systematic mutation set PMID:19054128
- YMR265C (uncharacterized protein): null, systematic mutation set PMID:19054128
- YNL013C: null, systematic mutation set PMID:19054128
- YNL140C: null, systematic mutation set PMID:19054128
- YNL179C: null, systematic mutation set PMID:19054128
- YNL194C: null, systematic mutation set PMID:19054128
- YNL195C: null, systematic mutation set PMID:19054128
- YNL266W: null, systematic mutation set PMID:19054128
- YNL296W: null, systematic mutation set PMID:19054128
- YOL085C: overexpression, systematic mutation set, exacerbates toxicity PMID:27693355
- YOR008C-A: null, homozygous diploid, systematic mutation set, moderate growth defect PMID:16729036; null, systematic mutation set PMID:19054128
- YOR062C: null, systematic mutation set PMID:19054128
- YOX1: overexpression, systematic mutation set, exacerbates toxicity PMID:27693355
- YPL035C: null, systematic mutation set PMID:19054128
- YPL077C: null, systematic mutation set PMID:19054128
- YPL114W: null, systematic mutation set PMID:19054128
- YPL150W: null, systematic mutation set PMID:19054128
- YPR172W: null, systematic mutation set PMID:19054128
- YPR195C: null, systematic mutation set PMID:19054128
- YPT11: null, systematic mutation set PMID:19054128
- YRO2: overexpression, systematic mutation set, exacerbates toxicity PMID:27693355
- ZDS1: null, classical genetics, sensitive at both low and high density; rescued by 5 mM CaCl2 PMID:15020461
- ZNF1: null, classical genetics, mutant is also sensitive to 1.5 M KCl; defect is exacerbated during growth on nonfermentable carbon  PMID:25673751
- ZNG1: null, systematic mutation set PMID:19054128
- ZUO1: null, systematic mutation set PMID:19638689

Phenotype: hyperosmotic stress resistance: decreased (sodium chloride)
Parent terms: is a hyperosmotic stress resistance: decreased
